Organism: Rattus norvegicus
Source: Gene Ontology annotations
Aspect: molecular function
Evidence codes: IBA biological aspect of ancestor; ISO sequence orthology; TAS traceable author statement

Genes annotated directly (1):
- Gpd1: enables, TAS PMID:12533437; IBA; ISO

Shown not to apply (3):
- Gpd1l
- Gpd1l2: enables, IBA
- Gpd1l3: enables, IBA

Further genes annotated to more specific terms (1):
Gpd1l

GO term: glycerol-3-phosphate dehydrogenase [NAD(P)+] activity
Catalysis of the reaction: sn-glycerol 3-phosphate + NAD(P)+ = glycerone phosphate + NAD(P)H + H+.
Identifier: GO:0047952
Synonyms: glycerol phosphate dehydrogenase (nicotinamide adenine dinucleotide (phosphate)) activity; glycerol-3-phosphate dehydrogenase (NAD(P)+) activity
Parent terms: is a oxidoreductase activity, acting on the CH-OH group of donors, NAD or NADP as acceptor
Child terms with annotated genes: glycerol-3-phosphate dehydrogenase (NAD+) activity (2)
